Organism: Homo sapiens
Source: miEAA, miRPathDB GO Biological process mature

microRNAs (23):
- hsa-miR-34a-5p
- hsa-miR-125a-5p
- hsa-miR-19a-3p
- hsa-miR-196b-3p
- hsa-miR-494-3p
- hsa-miR-487b-3p
- hsa-miR-199a-5p
- hsa-miR-141-3p
- hsa-miR-378a-3p
- hsa-miR-182-5p
- hsa-miR-205-5p
- hsa-miR-451a
- hsa-miR-200a-3p
- hsa-miR-133b
- hsa-miR-196b-5p
- hsa-miR-146a-5p
- hsa-miR-138-5p
- hsa-miR-125b-5p
- hsa-miR-145-5p
- hsa-miR-200c-3p
- hsa-miR-21-5p
- hsa-miR-429
- hsa-miR-18a-5p

microRNA set: regulation of stress-activated protein kinase signaling cascade
